Set: PMC3707951 F4
Species: Homo sapiens
Database: Enrichr library PFOCR Pathways 2023
Study: PMC3707951
Set type: genes read from a pathway figure of a published paper
Resource: https://pfocr.wikipathways.org/

Genes (9):
EBP, IRF3, MYD88, S100A8, STAT3, TLR3, TLR4, TRAF3, TRAF6
